GATA2 26923725 Chip-Seq HEMANGIOBLAST Mouse
Mus musculus, Enrichr library ChEA 2022

Study: PMID:26923725
Set type: target genes near binding peaks of a transcription factor in ChIP experiments
Resource: https://maayanlab.cloud/chea3/

Genes (69):
- Aldh8a1 (aldehyde dehydrogenase 8 family, member A1)
- Antxr1 (anthrax toxin receptor 1)
- Anxa1 (annexin A1)
- Arhgap15 (Rho GTPase activating protein 15)
- Atad2b (ATPase family, AAA domain containing 2B)
- Brdt (bromodomain, testis-specific)
- Brpf1 (bromodomain and PHD finger containing, 1)
- Capn8 (calpain 8)
- Ccdc85a (coiled-coil domain containing 85A)
- Chodl (chondrolectin)
- Cln8 (CLN8 transmembrane ER and ERGIC protein)
- Cpeb3 (cytoplasmic polyadenylation element binding protein 3)
- Ctnnd2 (catenin delta 2)
- Dock10 (dedicator of cytokinesis 10)
- Ecm1 (extracellular matrix protein 1)
- Efnb2 (ephrin B2)
- Elovl6 (ELOVL fatty acid elongase 6)
- Eps8l3 (EPS8-like 3)
- Fam161a (family with sequence similarity 161, member A)
- Fbrsl1 (fibrosin-like 1)
- Foxg1 (forkhead box G1)
- Foxp4 (forkhead box P4)
- Frk (fyn-related kinase)
- FUT10
- Gata2 (GATA binding protein 2)
- Gja3 (gap junction protein, alpha 3)
- Gpm6a (glycoprotein m6a)
- Gpr88 (G-protein coupled receptor 88)
- Gtsf1 (gametocyte specific factor 1)
- Hcn1 (hyperpolarization activated cyclic nucleotide gated potassium channel 1)
- Hltf (helicase-like transcription factor)
- Hmgn5 (high-mobility group nucleosome binding domain 5)
- Il15 (interleukin 15)
- Ipo8 (importin 8)
- Isl1 (ISL1 transcription factor, LIM/homeodomain)
- Kcna5 (potassium voltage-gated channel, shaker-related subfamily, member 5)
- Kcnd3 (potassium voltage-gated channel, Shal-related family, member 3)
- Kcnj15 (potassium inwardly-rectifying channel, subfamily J, member 15)
- Lrba (LPS-responsive beige-like anchor)
- Lrrc39 (leucine rich repeat containing 39)
- Lrrtm4 (leucine rich repeat transmembrane neuronal 4)
- Magi2 (membrane associated guanylate kinase, WW and PDZ domain containing 2)
- Msr1 (macrophage scavenger receptor 1)
- Myo3a (myosin IIIA)
- Myom2 (myomesin 2)
- Neil3 (nei like 3 (E. coli))
- Nek6 (NIMA (never in mitosis gene a)-related expressed kinase 6)
- Nkd1 (naked cuticle 1)
- Nrg3 (neuregulin 3)
- Otud4 (OTU domain containing 4)
- Pisd (phosphatidylserine decarboxylase)
- Plcxd1 (phosphatidylinositol-specific phospholipase C, X domain containing 1)
- Prdx1 (peroxiredoxin 1)
- Prkg1 (protein kinase, cGMP-dependent, type I)
- Rab28 (RAB28, member RAS oncogene family)
- Rap2c (RAP2C, member of RAS oncogene family)
- Rarb (retinoic acid receptor, beta)
- Rbpj (recombination signal binding protein for immunoglobulin kappa J region)
- Rgs6 (regulator of G-protein signaling 6)
- Slc30a5 (solute carrier family 30 (zinc transporter), member 5)
- Slc9a9 (solute carrier family 9 (sodium/hydrogen exchanger), member 9)
- Spata18 (spermatogenesis associated 18)
- Taf13 (TATA-box binding protein associated factor 13)
- Tapt1 (transmembrane anterior posterior transformation 1)
- Tmem126b (transmembrane protein 126B)
- Tox3 (TOX high mobility group box family member 3)
- Trappc9 (trafficking protein particle complex 9)
- Trpc7 (transient receptor potential cation channel, subfamily C, member 7)
- Trpm3 (transient receptor potential cation channel, subfamily M, member 3)
